Organism: Pseudomonas aeruginosa PAO1
Source: Gene Ontology annotations
Aspect: molecular function
Evidence codes: IEA electronic annotation

Genes annotated directly (1):
- PA0216 (malonate transporter MadM): enables, IEA

GO term: sodium:malonate symporter activity
Enables the transfer of a solute or solutes from one side of a membrane to the other according to the reaction: sodium(out)+ malonate(out) = sodium(in) + malonate(in).
Identifier: GO:0044668
Parent terms: is a sodium:dicarboxylate symporter activity; is a malonate(1-) transmembrane transporter activity
